# Progenitor cell, Liver, Hepatocellular Cancer

Organism: Mus musculus
Source: CellMarker 2.0
Tissue: Liver
Condition: Hepatocellular Cancer

Marker genes (1):
- Prom1 (prominin 1): experiment (PMID 34588223)

Cell Ontology: CL:0011026
Papers: Lineage tracing and single-cell analysis reveal proliferative Prom1+ tumour-propagating cells and their dynamic cellular transition during liver cancer progression. Gut 2021 (PMID 34588223)
